Organism: Macaca mulatta
Source: Gene Ontology annotations
Aspect: biological process
Evidence codes: IEA electronic annotation

Genes annotated directly (2):
- SHANK3 (SH3 and multiple ankyrin repeat domains 3): involved in, IEA
- IQSEC2 (IQ motif and Sec7 domain ArfGEF 2): involved in, IEA

Further genes annotated to more specific terms (4):
AGER, KCNB1, CBLN1, GRID2

GO term: regulation of long-term synaptic depression
Any process that modulates the frequency, rate or extent of long term synaptic depression.
Identifier: GO:1900452
Synonyms: regulation of long term synaptic depression
Parent terms: is a regulation of synaptic plasticity
Regulates: regulates long-term synaptic depression
Child terms with annotated genes: negative regulation of long-term synaptic depression (1); positive regulation of long-term synaptic depression (3)
